Organism: Homo sapiens
Source: Enrichr library Orphanet Augmented 2021
Set type: genes associated with a disease
Resource: http://www.orphadata.org/

Genes (102):
DUSP12 BCCIP NUDCD1 NDUFAF2 UTP14A MRPL3 NOP58 DDX47 ZC3H15 YEATS4 NUP88 WDR43 UTP18 MAK16 NUFIP1 DCUN1D5 CCDC59 PIGW TRMT10C DPM1 CEBPZ MAGOH UTP4 CDC23 CCT8
DENR GNL3 SNRNP40 HSPA14 CCT2 MRPL39 HNRNPC GART PRPF4 UTP15 NIFK SMN2 CPSF3 ABCE1 TBCA NUP35 ILF2 RSL1D1 TMA16 WDR75 SUPV3L1 PUM3 SMN1 EEF1E1 COIL
SNRPG SF3A3 GLMN MRPL47 PA2G4 RIOK1 RAN MTERF3 TRMT6 NPM1 SAAL1 TAF9 PRIM1 NUP107 MIX23 RIOK2 SNRPE DKC1 TIMM23 PWP1 SRP72 DDX21 NUP54 TFAM INTS13
MIS18A NOP16 SNRPF EXOSC9 NOL11 BRIX1 SSBP1 GTPBP4 POLR1C RPF2 RPF1 NIP7 TIPIN SSB TSR1 ACTL6A PAK1IP1 LYAR DCAF13 DBF4 FARSB LTV1 TAF1A TFB2M SNRPA1
RFC4 EIF3M

Set: Proximal spinal muscular atrophy type 4 ORPHA:83420
